GO term: structural constituent of postsynaptic intermediate filament cytoskeleton
Species: Macaca mulatta
Database: Gene Ontology annotations
Description: The action of a molecule that contributes to the structural integrity of a postsynaptic intermediate filament cytoskeleton.
Identifier: GO:0099184
Parent terms: is a structural constituent of cytoskeleton; is a structural constituent of postsynapse
Aspect: molecular function
Evidence codes: IBA biological aspect of ancestor; IEA electronic annotation

Genes annotated directly (3):
- NEFH (neurofilament heavy chain): enables, IBA; IEA
- NEFL (neurofilament light chain): enables, IBA; IEA
- INA (internexin neuronal intermediate filament protein alpha): enables, IBA; IEA
